Gene list: Amisulpride
Species: Homo sapiens
Database: Enrichr library MAGMA Drugs and Diseases
Set type: genes mapped to variants associated with a trait
Resource: https://github.com/nybell/drugsets/tree/main/DATA/GENESETS

Genes (9):
DRD3, ANKS1B, HTR2C, SH2B1, HTR1A, MC4R, RABEP1, ABCB1, DRD2
